# sister chromatid segregation

Organism: Homo sapiens
Source: Harmonizome dataset GO Biological Process Annotations 2015
Set type: biological process

The cell cycle process in which sister chromatids are organized and then physically separated and apportioned to two or more sets. (Gene Ontology, GO_0000819)

Genes (23):
- NUSAP1 (nucleolar and spindle associated protein 1)
- KIF25 (kinesin family member 25)
- ZW10 (zw10 kinetochore protein)
- KIFC1 (kinesin family member C1)
- INO80 (INO80 complex ATPase subunit)
- ZWINT (ZW10 interacting kinetochore protein)
- NDC80 (NDC80 kinetochore complex component)
- SPAG5 (sperm associated antigen 5)
- BUB3 (BUB3 mitotic checkpoint protein)
- TOP2B (DNA topoisomerase II beta)
- NEK2 (NIMA related kinase 2)
- MAD2L1 (mitotic arrest deficient 2 like 1)
- KNSTRN (kinetochore localized astrin (SPAG5) binding protein)
- SMC4 (structural maintenance of chromosomes 4)
- PLK1 (polo like kinase 1)
- ZNF207 (zinc finger protein 207)
- KLHL22 (kelch like family member 22)
- LATS1 (large tumor suppressor kinase 1)
- TOP2A (DNA topoisomerase II alpha)
- CIT (citron rho-interacting serine/threonine kinase)
- SMC1A (structural maintenance of chromosomes 1A)
- KIF18B (kinesin family member 18B)
- ESPL1 (extra spindle pole bodies like 1, separase)

Link: http://amigo.geneontology.org/amigo/term/GO:0000819
